# developmental and epileptic encephalopathy 99

Organism: Homo sapiens
Source: Rat Genome Database disease ontology annotations
Evidence codes: IAGP association of genotype and phenotype

A developmental and epileptic encephalopathy characterized by onset of seizures in early childhood that has material basis in heterozygous mutation in the ATP1A3 gene on chromosome 19q13.

Genes annotated directly (1):
- ATP1A3 (ATPase Na+/K+ transporting subunit alpha 3): IAGP from ClinVar; IAGP from OMIM; IAGP from ClinVar PMID:15260953; 5 more

Identifier: DOID:0070385
Synonyms: DEE99; early infantile epileptic encephalopathy 99
Parent terms: is a autosomal dominant disease; is a developmental and epileptic encephalopathy
